Organism: Homo sapiens
Source: Enrichr library COMPARTMENTS Curated 2025
Set type: proteins located in a subcellular compartment
Resource: https://compartments.jensenlab.org/Search

Genes (19):
ABI3 APP CNIH2 CNIH3 CRIPT EPHA4 GIPC1 GPER1 GRM7 METAP1 METAP2 MPP2 NSF PRKAR2B RTN4R SEZ6 SLC1A1 SYNDIG1 ZNF804A

Set: DENDRITIC SHAFT
